membrane attack complex
Bos taurus, Gene Ontology annotations

A protein complex produced by sequentially activated components of the complement cascade inserted into a target cell membrane and forming a pore leading to cell lysis via ion and water flow.

Identifier: GO:0005579
Synonyms: MAC; TCC; terminal complement complex
Parent terms: is a pore complex; is a plasma membrane protein complex
Aspect: cellular component
Evidence codes: IBA biological aspect of ancestor; IEA electronic annotation; ISS sequence or structural similarity

Genes annotated directly (7):
- C8B (complement C8 beta chain): part of, IEA
- C6 (complement C6): part of, IEA; IBA
- C8G (complement C8 gamma chain): part of, IEA
- C9 (complement C9): part of, IEA; ISS; IBA
- C8A (complement C8 alpha chain): part of, IEA; IBA
- C7 (complement C7): part of, IEA; ISS; IBA
- C5 (complement C5): part of, IEA; ISS
